# GO0031362 anchored to external side of plasma membrane

Organism: Mus musculus
Source: miEAA, miRWalk GO mature

microRNAs (2):
mmu-miR-124-3p mmu-miR-149-5p
